# amyloid fibril formation (GO:1990000)

Organism: Mus musculus
Source: miEAA, GO Annotations indirect mature

microRNAs (48):
- mmu-miR-106a-5p
- mmu-miR-9-5p
- mmu-miR-155-5p
- mmu-miR-876-5p
- mmu-miR-17-5p
- mmu-miR-541-5p
- mmu-miR-297a-5p
- mmu-miR-7a-1-3p
- mmu-miR-466l-5p
- mmu-miR-615-5p
- mmu-miR-30a-5p
- mmu-miR-7a-2-3p
- mmu-miR-20a-5p
- mmu-miR-466h-5p
- mmu-miR-362-3p
- mmu-miR-340-5p
- mmu-miR-466m-3p
- mmu-miR-16-5p
- mmu-miR-466n-5p
- mmu-miR-466o-3p
- mmu-miR-122-5p
- mmu-miR-466b-5p
- mmu-miR-329-3p
- mmu-miR-136-5p
- mmu-miR-466i-3p
- mmu-miR-466f-3p
- mmu-miR-135a-5p
- mmu-miR-30c-5p
- mmu-miR-29a-3p
- mmu-miR-466d-5p
- mmu-miR-7b-5p
- mmu-miR-21a-3p
- mmu-miR-15a-5p
- mmu-miR-201-5p
- mmu-miR-466o-5p
- mmu-miR-466j
- mmu-miR-124-3p
- mmu-miR-466i-5p
- mmu-miR-669m-5p
- mmu-miR-200b-3p
- mmu-miR-466k
- mmu-miR-466m-5p
- mmu-miR-466c-5p
- mmu-miR-544-3p
- mmu-miR-132-3p
- mmu-miR-568
- mmu-miR-511-3p
- mmu-miR-1904
